FLUMEZAPINE
Homo sapiens, DSigDB

Evidence: Therapeutic Target Database

Inhibitor (9):
- DRD3 (dopamine receptor D3)
- CHRM3 (cholinergic receptor muscarinic 3)
- DRD5 (dopamine receptor D5)
- CHRM5 (cholinergic receptor muscarinic 5)
- CHRM2 (cholinergic receptor muscarinic 2)
- CHRM4 (cholinergic receptor muscarinic 4)
- DRD1 (dopamine receptor D1)
- DRD4 (dopamine receptor D4)
- CHRM1 (cholinergic receptor muscarinic 1)
